synaptic vesicle budding
Mus musculus, Gene Ontology annotations

Evagination of a membrane to form a synaptic vesicle.

Identifier: GO:0070142
Parent terms: is a vesicle budding from membrane; part of synaptic vesicle transport
Child terms with annotated genes: synaptic vesicle budding from endosome (4); synaptic vesicle budding from presynaptic endocytic zone membrane (8)
Aspect: biological process
Evidence codes: ISO sequence orthology

Genes annotated directly (1):
- Arf1 (ARF GTPase 1): involved in, ISO

Further genes annotated to more specific terms (11):
Ap1g1, Ap1s2, Ap3b2, Ap3d1, Ap3m2, Ap3s1, Ap3s2, Btbd8, Dnm1, Dnm2, Dnm3
